Disease: keratoconjunctivitis
Species: Xenopus tropicalis
Database: Alliance of Genome Resources disease annotations
Description: Simultaneous inflammation of the cornea and conjunctiva.
Identifier: DOID:9368
Parent terms: is a keratitis; is a conjunctivitis
Child terms with annotated genes: keratoconjunctivitis sicca (4)
Evidence codes: IEA electronic annotation

Associated genes (5):
- LOC100485927 (toll-like receptor 2 type-2): marker via orthology, IEA based on TLR2 (Hsa)
- muc5ac (mucin 5AC, oligomeric mucus/gel-forming): marker via orthology, IEA based on MUC5AC (Hsa)
- tlr2 (toll like receptor 2): marker via orthology, IEA based on TLR2 (Hsa)
- LOC108647333 (mucin-2-like): marker via orthology, IEA based on MUC5AC (Hsa)
- LOC116412004 (mucin-16-like): marker via orthology, IEA based on MUC16 (Hsa)

Further genes annotated to more specific terms (4):
- ccr2 (chemokine (C-C motif) receptor 2)
- il6 (interleukin 6)
- maml1 (mastermind like transcriptional coactivator 1)
- tnf (tumor necrosis factor)
